# GO0006105 succinate metabolic process

Organism: Mus musculus
Source: miEAA, miRWalk GO mature

microRNAs (3):
- mmu-miR-124-3p
- mmu-miR-15a-5p
- mmu-miR-466h-5p
